Set: positive regulation of stem cell proliferation
Species: Homo sapiens
Database: Harmonizome dataset GO Biological Process Annotations 2015
Description: Any process that activates or increases the frequency, rate or extent of stem cell proliferation. (Gene Ontology, GO_2000648)
Link: http://amigo.geneontology.org/amigo/term/GO:2000648
Set type: biological process

Genes (67):
- OTP (orthopedia homeobox)
- SETD1A (SET domain containing 1A, histone lysine methyltransferase)
- GAS1 (growth arrest specific 1)
- GLI3 (GLI family zinc finger 3)
- CTNNB1 (catenin beta 1)
- FGFR2 (fibroblast growth factor receptor 2)
- IHH (Indian hedgehog signaling molecule)
- ZNF335 (zinc finger protein 335)
- FGF9 (fibroblast growth factor 9)
- WNT2 (Wnt family member 2)
- KDR (kinase insert domain receptor)
- PRRX1 (paired related homeobox 1)
- TBX1 (T-box transcription factor 1)
- DISC1 (DISC1 scaffold protein)
- IRS1 (insulin receptor substrate 1)
- LTBP3 (latent transforming growth factor beta binding protein 3)
- HIF1A (hypoxia inducible factor 1 subunit alpha)
- VEGFA (vascular endothelial growth factor A)
- MYCN (MYCN proto-oncogene, bHLH transcription factor)
- SOX10 (SRY-box transcription factor 10)
- FZD3 (frizzled class receptor 3)
- SMARCD3 (SWI/SNF related BAF chromatin remodeling complex subunit D3)
- LRP5 (LDL receptor related protein 5)
- ASPM (assembly factor for spindle microtubules)
- ATXN1L (ataxin 1 like)
- DPPA2 (developmental pluripotency associated 2)
- NOTCH1 (notch receptor 1)
- TGFBR2 (transforming growth factor beta receptor 2)
- TP63 (tumor protein p63)
- FOXP2 (forkhead box P2)
- IFNG (interferon gamma)
- LRP6 (LDL receptor related protein 6)
- STAT1 (signal transducer and activator of transcription 1)
- SIX1 (SIX homeobox 1)
- VEGFC (vascular endothelial growth factor C)
- FGFR1 (fibroblast growth factor receptor 1)
- FOXF1 (forkhead box F1)
- WNT5A (Wnt family member 5A)
- EPCAM (epithelial cell adhesion molecule)
- NFYA (nuclear transcription factor Y subunit alpha)
- SOX11 (SRY-box transcription factor 11)
- PDGFA (platelet derived growth factor subunit A)
- SOX9 (SRY-box transcription factor 9)
- DMRTA2 (DMRT like family A2)
- IRS2 (insulin receptor substrate 2)
- MYC (MYC proto-oncogene, bHLH transcription factor)
- ARHGAP5 (Rho GTPase activating protein 5)
- FBXW4 (F-box and WD repeat domain containing 4)
- KDM1A (lysine demethylase 1A)
- HMGA2 (high mobility group AT-hook 2)
- NGF (nerve growth factor)
- PDCD2 (programmed cell death 2)
- PAX6 (paired box 6)
- DRD2 (dopamine receptor D2)
- TBX3 (T-box transcription factor 3)
- CHRD (chordin)
- BMPR1A (bone morphogenetic protein receptor type 1A)
- SOX2 (SRY-box transcription factor 2)
- TBX18 (T-box transcription factor 18)
- PRRX2 (paired related homeobox 2)
- NR2E1 (nuclear receptor subfamily 2 group E member 1)
- SHH (sonic hedgehog signaling molecule)
- SMO (smoothened, frizzled class receptor)
- DCT (dopachrome tautomerase)
- N4BP2L2 (NEDD4 binding protein 2 like 2)
- PTPRC (protein tyrosine phosphatase receptor type C)
- SHOX2 (SHOX homeobox 2)
